Relations of Homo sapiens IGF1 in MSigDB transcription factor motif sets, through Pathway Commons

IGF1 has its expression controlled by ATF3; BPTF; ETS2; FOXD1; FOXF2; FOXO4; GATA1; GATA3; HOXA5; MECOM; MEF2A; MYOD1; MYOG; NHLH1; PAX2; PAX4; POU2F1; REPIN1; RFX1; SOX9; SRF; STAT4; STAT5A; TBP; TCF12.
IGF1 has its expression controlled by TCF3; TEF; TFAP4; ZBTB18; ZEB1.